Elevated circulating 2-aminoadipic acid concentration
Homo sapiens, Human Phenotype Ontology gene annotations

The concentration of 2-aminoadipic acid in the blood circulation is above the upper limit of normal.

Identifier: HP:6000278
Parent terms: is a Abnormal circulating dicarboxylic acid concentration

Genes with this phenotype in their diseases (1):
- DHTKD1 (dehydrogenase E1 and transketolase domain containing 1): 2-aminoadipic 2-oxoadipic aciduria (ORPHA:79154, frequent)
